# caudal secondary prosencephalon

Organism: Mus musculus (genes given as human orthologs)
Source: Harmonizome dataset Allen Brain Atlas Adult Mouse Brain Tissue Gene Expression Profiles
Set type: tissue
Association: gene-tissue associations by differential expression of gene across tissues
Measurement: gene expression by in situ hybridization

High expression (3):
ZNF830, TNFAIP6, FRZB

Low expression (121):
- CABYR (calcium binding tyrosine phosphorylation regulated)
- SLC9B2 (solute carrier family 9 member B2)
- ILDR1 (immunoglobulin like domain containing receptor 1)
- HOXD10 (homeobox D10)
- PTPN18 (protein tyrosine phosphatase non-receptor type 18)
- DNAI7 (dynein axonemal intermediate chain 7)
- RHBG (Rh family B glycoprotein)
- SLC24A1 (solute carrier family 24 member 1)
- SLC26A1 (solute carrier family 26 member 1)
- PPP1R3A (protein phosphatase 1 regulatory subunit 3A)
- ZNF384 (zinc finger protein 384)
- ZDHHC12 (zDHHC palmitoyltransferase 12)
- MYH7 (myosin heavy chain 7)
- DSCAM (DS cell adhesion molecule)
- DSG3 (desmoglein 3)
- GNAT2 (G protein subunit alpha transducin 2)
- MIS18BP1 (MIS18 binding protein 1)
- ABCA13 (ATP binding cassette subfamily A member 13)
- SLC6A18 (solute carrier family 6 member 18)
- MSTO1 (misato mitochondrial distribution and morphology regulator 1)
- BPIFC (BPI fold containing family C)
- BIRC3 (baculoviral IAP repeat containing 3)
- CEACAM1 (CEA cell adhesion molecule 1)
- SLC2A9 (solute carrier family 2 member 9)
- TACR2 (tachykinin receptor 2)
- POC1B (POC1 centriolar protein B)
- TAAR5 (trace amine associated receptor 5)
- BNIPL (BCL2 interacting protein like)
- PRPF4 (pre-mRNA splicing tri-snRNP complex factor PRPF4)
- A1BG (alpha-1-B glycoprotein)
- SLC67A1 (solute carrier family 67 member 1)
- SAMD3 (sterile alpha motif domain containing 3)
- NRF1 (nuclear respiratory factor 1)
- GJD3 (gap junction protein delta 3)
- TBC1D25 (TBC1 domain family member 25)
- GBX2 (gastrulation brain homeobox 2)
- SLC8B1 (solute carrier family 8 member B1)
- ELF4 (E74 like ETS transcription factor 4)
- FFAR2 (free fatty acid receptor 2)
- RHCG (Rh family C glycoprotein)
- C14orf39 (chromosome 14 open reading frame 39)
- XPNPEP2 (X-prolyl aminopeptidase 2)
- IGSF23 (immunoglobulin superfamily member 23)
- IRF6 (interferon regulatory factor 6)
- IL13RA2 (interleukin 13 receptor subunit alpha 2)
- LRRC52 (leucine rich repeat containing 52)
- WDR72 (WD repeat domain 72)
- GJD4 (gap junction protein delta 4)
- EPPIN-WFDC6 (EPPIN-WFDC6 readthrough)
- DAPL1 (death associated protein like 1)
- JUND (JunD proto-oncogene, AP-1 transcription factor subunit)
- HDAC10 (histone deacetylase 10)
- MEP1B (meprin A subunit beta)
- NXT2 (nuclear transport factor 2 like export factor 2)
- RTEL1 (regulator of telomere elongation helicase 1)
- GPR55 (G protein-coupled receptor 55)
- TEKT4 (tektin 4)
- ZNF394 (zinc finger protein 394)
- LY75 (lymphocyte antigen 75)
- CLEC4M (C-type lectin domain family 4 member M)
- LY6G5B (lymphocyte antigen 6 family member G5B)
- NRL (neural retina leucine zipper)
- CREBZF (CREB/ATF bZIP transcription factor)
- GGN (gametogenetin)
- LAD1 (ladinin 1)
- NBR1 (NBR1 autophagy cargo receptor)
- CLCA4 (chloride channel accessory 4)
- MLANA (melan-A)
- OR4D5 (olfactory receptor family 4 subfamily D member 5)
- NPB (neuropeptide B)
- IL18RAP (interleukin 18 receptor accessory protein)
- PNMA3 (PNMA family member 3)
- ITGAE (integrin subunit alpha E)
- KDELR2 (KDEL endoplasmic reticulum protein retention receptor 2)
- GP2 (glycoprotein 2)
- SRPK3 (SRSF protein kinase 3)
- ZNF551 (zinc finger protein 551)
- MYRF (myelin regulatory factor)
- ICAM1 (intercellular adhesion molecule 1)
- FAM217A (family with sequence similarity 217 member A)
- GLDN (gliomedin)
- LRRC18 (leucine rich repeat containing 18)
- BLOC1S4 (biogenesis of lysosomal organelles complex 1 subunit 4)
- KLRD1 (killer cell lectin like receptor D1)
- RPL12 (ribosomal protein L12)
- PRPS1L1 (phosphoribosyl pyrophosphate synthetase 1 like 1)
- MMP27 (matrix metallopeptidase 27)
- NR1H3 (nuclear receptor subfamily 1 group H member 3)
- AIF1 (allograft inflammatory factor 1)
- TUBE1 (tubulin epsilon 1)
- CCDC169-SOHLH2 (CCDC169-SOHLH2 readthrough)
- FLT3LG (fms related receptor tyrosine kinase 3 ligand)
- AWAT1 (acyl-CoA wax alcohol acyltransferase 1)
- ANKRD65 (ankyrin repeat domain 65)
- HACD4 (3-hydroxyacyl-CoA dehydratase 4)
- DMRT3 (doublesex and mab-3 related transcription factor 3)
- FNDC8 (fibronectin type III domain containing 8)
- STK33 (serine/threonine kinase 33)
- CORIN (corin, serine peptidase)
- MYO15A (myosin XVA)
- DENND6A (DENN domain containing 6A)
- EPHX3 (epoxide hydrolase 3)
- DPY19L2 (dpy-19 like 2)
- OR4C3 (olfactory receptor family 4 subfamily C member 3)
- SPAST (spastin)
- MOB3A (MOB kinase activator 3A)
- MBD5 (methyl-CpG binding domain protein 5)
- CAST (calpastatin)
- ARL9 (ARF like GTPase 9)
- CNOT6 (CCR4-NOT transcription complex subunit 6)
- KISS1R (KISS1 receptor)
- MZT1 (mitotic spindle organizing protein 1)
- NOD2 (nucleotide binding oligomerization domain containing 2)
- SLC13A1 (solute carrier family 13 member 1)
- PLA2G12A (phospholipase A2 group XIIA)
- GHRH (growth hormone releasing hormone)
- SNX22 (sorting nexin 22)
- TAGLN2 (transgelin 2)
- MROH9 (maestro heat like repeat family member 9)
- BATF3 (basic leucine zipper ATF-like transcription factor 3)
- SLC25A43 (solute carrier family 25 member 43)
